# acute myelomonocytic leukemia

Organism: Xenopus laevis
Source: Alliance of Genome Resources disease annotations
Evidence codes: IEA electronic annotation

An acute myeloid leukemia that is characterized by the proliferation of both neutrophil and monocyte precursors.

Associated genes (8):
- flt3.L (fms related tyrosine kinase 3 L homeolog): implicated via orthology, IEA based on FLT3 (Hsa)
- gmps.L (guanine monophosphate synthase L homeolog): implicated via orthology, IEA based on GMPS (Hsa)
- arhgap26.S (Rho GTPase activating protein 26 S homeolog): implicated via orthology, IEA based on ARHGAP26 (Hsa)
- arhgap26.L (Rho GTPase activating protein 26 L homeolog): implicated via orthology, IEA based on ARHGAP26 (Hsa)
- gmps.S (guanine monophosphate synthase S homeolog): implicated via orthology, IEA based on GMPS (Hsa)
- cbfb.L (core-binding factor subunit beta L homeolog): implicated via orthology, IEA based on CBFB (Hsa)
- flt3.S (fms related tyrosine kinase 3 S homeolog): implicated via orthology, IEA based on FLT3 (Hsa)
- cbfb.S (core-binding factor subunit beta S homeolog): implicated via orthology, IEA based on CBFB (Hsa)

Identifier: DOID:0081082
Synonyms: acute myeloid leukemia, M4; Acute Myelomonocytic Leukemias; Naegeli-Type Myeloid Leukemia
Parent terms: is a acute myeloid leukemia
